microRNA set: growth factor activity
Species: Mus musculus
Database: miEAA, miRPathDB GO Molecular function mature

microRNAs (3):
mmu-miR-27a-5p, mmu-miR-3112-5p, mmu-miR-675-3p
